# Embryonic stem cell pluripotency pathways

Organism: Homo sapiens
Source: Harmonizome dataset WikiPathways Pathways 2024
Set type: pathway
Association: protein-pathway associations from curated pathways
Measurement: association by literature curation

Genes (117):
- WNT16 (Wnt family member 16)
- ELK1 (ETS transcription factor ELK1)
- PDGFA (platelet derived growth factor subunit A)
- FGF23 (fibroblast growth factor 23)
- MAPK6 (mitogen-activated protein kinase 6)
- GAB1 (GRB2 associated binding protein 1)
- AKT3 (AKT serine/threonine kinase 3)
- FGF1 (fibroblast growth factor 1)
- FGF19 (fibroblast growth factor 19)
- LRP5 (LDL receptor related protein 5)
- PDGFB (platelet derived growth factor subunit B)
- FGF10 (fibroblast growth factor 10)
- LIFR (LIF receptor subunit alpha)
- FGF6 (fibroblast growth factor 6)
- FOS (Fos proto-oncogene, AP-1 transcription factor subunit)
- FZD8 (frizzled class receptor 8)
- SMAD4 (SMAD family member 4)
- ACVR1 (activin A receptor type 1)
- FGF20 (fibroblast growth factor 20)
- AKT1 (AKT serine/threonine kinase 1)
- FGF11 (fibroblast growth factor 11)
- FZD2 (frizzled class receptor 2)
- FGFR4 (fibroblast growth factor receptor 4)
- GRB2 (growth factor receptor bound protein 2)
- MTOR (mechanistic target of rapamycin kinase)
- WNT3 (Wnt family member 3)
- MAP2K3 (mitogen-activated protein kinase kinase 3)
- LRP6 (LDL receptor related protein 6)
- FGF4 (fibroblast growth factor 4)
- WNT5B (Wnt family member 5B)
- FGF2 (fibroblast growth factor 2)
- EGF (epidermal growth factor)
- EGFR (epidermal growth factor receptor)
- FGF17 (fibroblast growth factor 17)
- FGF22 (fibroblast growth factor 22)
- PTPN11 (protein tyrosine phosphatase non-receptor type 11)
- FGF8 (fibroblast growth factor 8)
- FGFR3 (fibroblast growth factor receptor 3)
- SMAD5 (SMAD family member 5)
- FZD1 (frizzled class receptor 1)
- WNT7A (Wnt family member 7A)
- WNT3A (Wnt family member 3A)
- FZD9 (frizzled class receptor 9)
- ACVR2B (activin A receptor type 2B)
- LIF (LIF interleukin 6 family cytokine)
- FGF18 (fibroblast growth factor 18)
- RAF1 (Raf-1 proto-oncogene, serine/threonine kinase)
- APC (APC regulator of Wnt signaling pathway)
- FZD4 (frizzled class receptor 4)
- PDGFRB (platelet derived growth factor receptor beta)
- PDGFRA (platelet derived growth factor receptor alpha)
- SMAD6 (SMAD family member 6)
- BMPR2 (bone morphogenetic protein receptor type 2)
- BMPR1A (bone morphogenetic protein receptor type 1A)
- DVL3 (dishevelled segment polarity protein 3)
- MDM2 (MDM2 proto-oncogene)
- WNT11 (Wnt family member 11)
- BRAF (B-Raf proto-oncogene, serine/threonine kinase)
- FGF14 (fibroblast growth factor 14)
- WNT2B (Wnt family member 2B)
- PTEN (phosphatase and tensin homolog)
- SOS1 (SOS Ras/Rac guanine nucleotide exchange factor 1)
- MAP2K2 (mitogen-activated protein kinase kinase 2)
- WNT7B (Wnt family member 7B)
- FGF12 (fibroblast growth factor 12)
- MAP2K1 (mitogen-activated protein kinase kinase 1)
- MAPK4 (mitogen-activated protein kinase 4)
- FZD5 (frizzled class receptor 5)
- FGF3 (fibroblast growth factor 3)
- WNT5A (Wnt family member 5A)
- PIK3CD (phosphatidylinositol-4,5-bisphosphate 3-kinase catalytic subunit delta)
- FGFR2 (fibroblast growth factor receptor 2)
- HNF1A (HNF1 homeobox A)
- FGF13 (fibroblast growth factor 13)
- NOG (noggin)
- GSK3B (glycogen synthase kinase 3 beta)
- IL6ST (interleukin 6 cytokine family signal transducer)
- MAPK7 (mitogen-activated protein kinase 7)
- DVL2 (dishevelled segment polarity protein 2)
- CTNNB1 (catenin beta 1)
- WNT6 (Wnt family member 6)
- AKT2 (AKT serine/threonine kinase 2)
- WNT10B (Wnt family member 10B)
- MAPK1 (mitogen-activated protein kinase 1)
- WNT2 (Wnt family member 2)
- WNT4 (Wnt family member 4)
- AXIN1 (axin 1)
- MAPK12 (mitogen-activated protein kinase 12)
- FZD7 (frizzled class receptor 7)
- FZD3 (frizzled class receptor 3)
- DVL1 (dishevelled segment polarity protein 1)
- JUN (Jun proto-oncogene, AP-1 transcription factor subunit)
- WNT9B (Wnt family member 9B)
- ARAF (A-Raf proto-oncogene, serine/threonine kinase)
- FGFR1 (fibroblast growth factor receptor 1)
- FGF21 (fibroblast growth factor 21)
- SMAD7 (SMAD family member 7)
- FGF16 (fibroblast growth factor 16)
- WNT10A (Wnt family member 10A)
- STAT3 (signal transducer and activator of transcription 3)
- MAP2K5 (mitogen-activated protein kinase kinase 5)
- FGF7 (fibroblast growth factor 7)
- MAP2K6 (mitogen-activated protein kinase kinase 6)
- SMAD1 (SMAD family member 1)
- JAK1 (Janus kinase 1)
- SMAD9 (SMAD family member 9)
- FGF9 (fibroblast growth factor 9)
- ACTR2 (actin related protein 2)
- HRAS (HRas proto-oncogene, GTPase)
- BMP4 (bone morphogenetic protein 4)
- SELENOP (selenoprotein P)
- WNT1 (Wnt family member 1)
- PIK3R2 (phosphoinositide-3-kinase regulatory subunit 2)
- BMPR1B (bone morphogenetic protein receptor type 1B)
- FZD6 (frizzled class receptor 6)
- ERAS (ES cell expressed Ras)
- FGF5 (fibroblast growth factor 5)

Link: https://www.wikipathways.org/pathways/WP3931.html
